microRNA set: RSPO1
Species: Homo sapiens
Database: miEAA, NPInter mature

microRNAs (6):
hsa-miR-129-1-3p, hsa-miR-129-2-3p, hsa-miR-16-1-3p, hsa-miR-2355-5p, hsa-miR-376a-5p, hsa-miR-548v
